Organism: Saccharomyces cerevisiae S288C
Source: Alliance of Genome Resources disease annotations
Evidence codes: IEA electronic annotation

Associated genes (2):
- RPS29A (40S ribosomal protein uS14 RPS29A): implicated via orthology, IEA based on RPS29 (Hsa)
- RPS29B (40S ribosomal protein uS14 RPS29B): implicated via orthology, IEA based on RPS29 (Hsa)

Disease: Diamond-Blackfan anemia 13
A Diamond-Blackfan anemia that has material basis in heterozygous mutation in the RPS29 gene on chromosome 14q21.3.
Identifier: DOID:0111889
Synonyms: DBA13; RPS29-related condition; RPS29-related Diamond-Blackfan anemia
Parent terms: is a autosomal dominant disease; is a Diamond-Blackfan anemia
